Organism: Homo sapiens
Source: Harmonizome dataset GO Biological Process Annotations 2025
Set type: biological process
Association: gene-biological process associations from curated gene annotations
Measurement: association by literature curation

Genes (44):
BLOC1S6, CDK5, CPLX1, CPLX2, CPLX3, CPLX4, DNAJC5, DOC2A, DOC2B, OTOF, PCLO, PIP5K1C, PRRT2, RAB3A, RIMS1, RIMS2, RIMS3, RPH3A, RPH3AL, SNAP23, SNAP25, SNAP29, SNAP47, SNAPIN, SNCA,
SNPH, STX11, STX19, STX1A, STX1B, STX2, SYT1, SYT10, SYT12, SYT13, SYT2, SYT4, SYT5, SYT7, SYT8, UNC13A, UNC13B, UNC13C, VAMP2

Gene list: synaptic vesicle exocytosis
Fusion of intracellular membrane-bounded vesicles with the pre-synaptic membrane of the neuronal cell resulting in release of neurotransmitter into the synaptic cleft. (Gene Ontology, GO_0016079)
Link: http://amigo.geneontology.org/amigo/term/GO:0016079
